Organism: Mus musculus
Source: miEAA, miRWalk GO mature

microRNAs (12):
mmu-mir-100, mmu-miR-125b-5p, mmu-miR-17-5p, mmu-miR-181a-5p, mmu-miR-195a-5p, mmu-miR-199a-5p, mmu-miR-324-3p, mmu-miR-34a-5p, mmu-miR-449a-5p, mmu-miR-7b-5p, mmu-miR-9-5p, mmu-miR-93-5p

microRNA set: GO0000183 chromatin silencing at rdna
